Disease: Proliferative verrucous oral leukoplakia
Species: Homo sapiens
Database: DisGeNET, all sources
UMLS: C3697776
Class: Neoplastic Process

Score below 0.1, mostly text-mined (6):
IL6, CDKN2A, CRP, CXCL8, MCM2, GMNN
